Organism: Dictyostelium discoideum
Source: Gene Ontology annotations
Aspect: biological process
Evidence codes: IBA biological aspect of ancestor; IEA electronic annotation

Genes annotated directly (2):
- DDB_G0287825 (hypothetical protein): involved in, IBA
- DDB_G0286429 (hypothetical protein): involved in, IEA; IBA

GO term: mitochondrial calcium ion homeostasis
Any process involved in the maintenance of an internal steady state of calcium ions within the cytoplasm of a cell or between mitochondria and their surroundings.
Identifier: GO:0051560
Synonyms: calcium ion homeostasis in mitochondria; calcium ion homeostasis in mitochondrion; mitochondrial calcium ion concentration regulation; regulation of calcium ion concentration in mitochondria; regulation of calcium ion concentration in mitochondrion; regulation of mitochondrial calcium ion concentration
Parent terms: is a intracellular calcium ion homeostasis
